Organism: Homo sapiens
Source: ChEA3, ARCHS4 co-expression library
Content: the 300 genes whose expression follows the factor's most closely across public RNA-seq samples

Co-expressed genes (300):
HMGN2P25, ZNF264, CEP295, ZBTB8A, ZNF382, SFT2D2, WDPCP, RPAP2, ZNF445, SERF2, FBXL20, ZNF891, FSIP2, SLC35E3, ZNF8, RPS3AP23, TCF23, NEDD4, KIAA1328, AGO3, PSMC1P12, GSTO1, IQANK1, ZNF587, GK5,
FRK, TMEM212, HCAR1, ZNF793, PCDHA4, LRRC74BNL, KPNA5, PROSER3, WTIP, TBC1D8B, UBN2, ZBTB8B, CYSLTR1, GNG5, OAZ1, SMG1, ZNF506, CBFA2T2, TMEM192, VPS53, KIR3DX1, ASTN2, HELB, ZNF562, ZNF556,
ZNF774, ODF2L, FAM221A, PPP5D1P, ZNF431, LRIG2, CCDC125, HMGN2P8, ADAMTSL3, TSLIG3C, FOXL2NB, ASB3, MIPOL1, BLOC1S6, ZBTB37, PGBD4, SHISA9, GPX4, SULT1B1, PEX26, C2CD3, CAPZB, RPL17P1, GTF2IRD2, METTL2B,
UBR5, FOXK1, OLA1P3, TRPM7, ZNF850, ATP9B, CCDC122, RPS6KA5, ZSWIM1, ORC4, FAM228B, AACS, INTU, CA5A, COX5A, GPR137C, MGA, AP4S1, ACOT11, TMEM182, FCF1, ARPIN, RILPL1, TIGD1, TCEANC2,
MAPKAPK5, MPV17L, TLCD2, APPBP2, MDM4, RBM28, MCF2L2, JRK, ATP6V0A2, ZNF713, ZNF383, ZKSCAN1, ZNF766, KCNB1, PFN1, AURKAIP1, COX4I1, PSMB1, TMEM65, PKD1L2, TSPAN10, AVL9, ZNF320, PEAK1, BMPR1A,
MORC4, VPS13B, ZNF37BP, GJC1, DNAJC10, EFCAB12, SZT2, DTWD1, POLR2E, TAOK1, POLR2J3, PTK2, E2F3P2, LAMTOR1, IRGQ, HYKK, OPA3, COX6B1, ZBTB25, POGZ, ZNF490, TALDO1, ZNF785, SF3B5, SNRPB,
CSPG4P12, DACT3, LRRC57, BRI3BP, ZNF519, ZNF26, USP4, NUGGC, MRPS17P1, AP2S1, DUX4, UQCRC1, NMNAT1, CLN5, ZNF37A, DAD1, ATXN3, NOL9, COX18, NOP10, C5AR2, GUCY2EP, ABI2, NDUFAF3, SLIT1,
PDE12, NDUFA13, MED13, PDZD7, SPRYD4, ANKLE2, POLR1A, TMEM45A, ZYG11A, KCNV1, R3HDM1, SCAND2P, SLC9A7, PDLIM1, PRELID1, CDKL5, ZNF621, HEMK1, POLR2L, GLB1L3, BIRC6, DPY19L3, RBX1, MYDGF, LMAN2,
LRCH3, SLC35E1, TRIM72, MED17, ZNF280D, RPL21P132, REV3L, DDX6, PPP1CA, TMEM120B, UQCR10, TONSL, RBM12B, GTF2I, NR2C2, MTCL2, CFAP54, GPR161, SCAI, BCAS4, RASEF, SLC33A1, ADAM32, OR7E94P, GEMIN6,
SDHB, SLC25A30, TRIM41, CFAP69, LYRM7, USP34, PGAM5, TMEM266, BCAP31, XKR9, SHPRH, NAPA, NPFFR1, RPP14, MYLK3, MRPL11, HSD17B10, ACBD7, BRIP1, HINT1, HTN1, POFUT4, YEATS2, CHD6, CLASP2,
SLC35A3, UBE2L3, HERC4, XKR5, ZNF500, UQCR11, MTO1, ZNF716, GABPB2, ATP6V1F, ZNF639, LIMD1, NUDC, NDUFAB1, ARPC3, TOR1AIP2, PRDX6, REXO1L1P, ATP5MC1, NDUFA11, EIF6, SPIRE2, ZKSCAN3, FTL, ZNF7,
S1PR3, ZNF605, NUFIP2, MAP3K12, HOOK3, CROCCP3, SACK1F, NPHP3, BRK1, ZNF70, BRWD1, TIMM13, BLOC1S1, DDT, TRIM73, MEIOC, SLC25A16, SRD5A1, MCM8, OPRD1, SH2D3A, SPATA6L, SLFN12L, PTPN14, EYS

Transcription factor: ZNF623 (zinc finger protein 623)
